# Runx3 (runt related transcription factor 3) (part 2 of 3)

Organism: Mus musculus
Source: TFLink, small- and large-scale evidence

Targets, continued:
Odr4, Tmco6, Gypa, Lta4h, Adss2, Gm26920, Rcl1, Gprasp3, Abhd8, Pgs1, Peak1, Pkia, Septin8, Csta2, Pfkl, Sema4b, Zgrf1, Arf6, Panx1, Dhrs13, Nrtn, Rpl13a, Snu13, Slc6a21, Angel2,
Grin1, Rcsd1, Klk8, Dennd11, Cox6c, Rps29, Mplkip, Mgat4b, Rtraf, Trmt1l, Tsacc, Ppp1r16b, Chd1l, Higd1a, Slfn2, Stag1, Pde8a, Ddx49, Zbtb44, M6pr, Syndig1, Phtf2, Rnaset2a, Socs3, Rbm6,
Zfyve28, Slc46a3, Hivep2, Med13, Vps13d, Anxa11, Topbp1, Bet1l, Itk, Amdhd1, Nmbr, Rtkn, Ube2q1, Sesn2, Dynll1, Rhob, Slc49a4, Knl1, Prkaa1, Hnrnpl, Cltb, B3glct, Akirin1, Gnl3, Ppp1r13l,
Tpr, Dph2, Oard1, Ccdc122, Yipf4, Vcpkmt, Adat3, Atg16l2, Psmd7, Rnf40, Pomp, Pef1, Klhl21, Zfp770, Sec24d, Tubb4b, Rpp14, Optn, Ppp2r3c, Map2k3, Txn1, Pgf, Map4k1, Znrd2, Acp5,
Eftud2, Ccp110, Resf1, Spice1, Tex9, St8sia4, Vps45, Sh2b1, Rbfa, Dnaja2, Kifc1, Bcl7c, Cabcoco1, Hbs1l, Dot1l, Smg6, Nup37, Zfp36l1, Cmah, Ahcyl2, Tmed10, Smcr8, Ndufs3, Gmfb, Tnfaip2,
Mpv17l, Wdr90, Etv6, Nkapd1, Arhgap1, Ccdc73, Gtf3c2, Hmgn3, Zgpat, Flna, Cables2, Syf2, Aarsd1, Sec11a, Prcc, Prdx6, Poli, Arid4b, Tcea2, Psmc3, Gmppb, Akna, Ift52, Pom121, Dync1i2,
Garin3, Evl, Rpl18a, Wdr24, Fam216a, Nme1, Ccm2, Clec2d, Paqr4, Coro6, Gm5113, Gm9958, Pex12, Pcgf3, H2ac11, Casp3, Kat8, Prkdc, Ctdsp1, Mfsd8, Trf, Nfkb2, Trnt1, Slc35c1, Hnrnpf,
Mbnl1, Cfap97, Tab3, Dcp1b, Actr6, Mier1, H2ac18, Pdia3, Aldh4a1, Mmp11, Mrpl51, Foxo1, Tgtp1, Pdgfra, Itih1, Irak1, Ncoa7, Ppp1r13b, Ctr9, Nemp1, Uba2, Ttll11, Tnfaip3, Irag2, Ctsd,
Pigx, D5Ertd579e, Lyrm1, Pdlim5, Lrrc59, Hdac1, Nhp2, Lpcat4, Gabarapl1, Rbbp7, Uqcc2, Fbxo32, Uap1l1, Ogfod2, Cep128, Chic2, Matr3, Slc25a46, Erh, Tnrc6a, Brms1l, Camta2, Mrpl39, Dock8, Coa6,
Tti1, Mageb3, Plag1, Ssx2ip, Marchf7, Gins1, Clasp2, Fgd3, Cln3, Cops6, Mars2, Nans, Nfe2l1, Clasrp, Sf3a3, Ccnk, Wdr89, Stag2, Ubac1, Rcc1l, U2surp, Rpl10, Mrpl10, Nod2, Pfn4,
Rftn1, Gatad2a, Sirt6, Eepd1, Stk3, Septin1, Lrif1, Armc5, Zfp511, 2510039O18Rik, Sec61a1, Mcm3ap, Bdh1, Gm20422, Trmt2a, H2ac15, Fgl2, Coa8, Zbtb2, Josd2, Sertad1, Txndc9, Mettl18, Unc50, Csnk1a1,
Flad1, Sh3bgrl2, Prcp, Ggta1, Fanca, Tspan31, Ice2, Otud1, Mdn1, Bltp3a, Hmgb1, Tmbim4, Dhdh, Ppcdc, Anxa2, Enox2, Zfp418, Rps11, Trappc14, Ap1g1, Klhl12, Entr1, Klhl2, Coq5, Nup50,
Serp1, Uxs1, Nrf1, Zc3h7a, Gm44503, Mrpl11, Nono, Pdxk, Oaz1, Diaph3, Btg1, Zrsr2-ps1, Rgs1, Taf5, A830005F24Rik, Pten, Psmd8, Anks3, Klrb1f, Atp5f1b, Ankrd17, Zdhhc20, Nup133, Anapc5, Lrrc27,
Ube2e3, Selplg, Sypl1, Nip7, Banf2, Hook1, Synj1, Zfp622, Fam161b, Ubtd1, Tjap1, Scfd1, Mgme1, Rps28, Eef1d, Kdm4c, Tmem71, Atp23, Ptcd1, Usp54, Mtif3, Ralgapb, Ercc5, Phb1, Sdf2,
Gm5447, Bcl7a, Eif3b, Cdk20, Psmd14, Deptor, Supt4a, Acsf2, Ccdc97, Nuf2, Uhrf2, Mcm3, Epc1, Fam193a, Ssrp1, Rpl7a, Lss, Dlgap5, Paxbp1, Tuba4a, Mul1, Ddc, Ccdc92b, Trib3, Sf1,
Spry2, Tbc1d24, Tmx4, Sel1l, Csn2, Siah1a, Ddx20, Sptssa, Egln2, Dipk1a, Cyp2u1, Ppp4r2, Rph3al, Cog6, Gaa, Dhx9, Dis3, Pitpna, Abhd2, Fabp5, Rit1, Ripk2, Spp1, Dbil5, Msto1,
Tex2, Paxx, Mrps35, Braf, Kdm6a, Kcnj4, Gtse1, Arid3a, Txndc11, Lgals1, Ipo9, Ppp1r14b, Scd4, Sec23ip, Iscu, Vash2, Tada3, Uqcc4, Serac1, Lrrc23, Atp5mf, Scamp4, Katna1, Rnf145, Gadd45g,
1700056E22Rik, Zfp667, Nod1, Gsr, Dipk2a, Sphk1, Lgals8, Man2b2, Lrrc4, Tdg, Fuca1, Arhgap26, Mkks, Slc68a2, Trps1, Kctd8, Polr2e, Arhgef6, Ilf3, Trnp1, Mnmip1, Arb2a, Gm20708, Entpd6, Emg1,
H13, Polrmt, Lamtor4, Ctnna1, Rps27l, Ppp3ca, Tox, Clptm1l, Macrod2, Tmem168, Asb15, Ubald2, Lpin1, Tnpo1, Coq8a, Rbm12b2, Sft2d2, Fhod1, Unc13d, Ezh2, Camsap1, Ensa, Csnk1g1, Pja1, Sgo1,
Eaf1, Tceanc2, Dab2ip, Letm2, Elof1, Mgat1, P2rx1, Zswim9, Atp6v1e1, Kctd1, Arfgap2, Nacc1, H2ac4, Marchf5, Alkbh8, Dnah17, Itpripl1, Micu2, Srfbp1, Ptdss2, Gpr18, Gtpbp3, Rpl38, Col15a1, Vegfc,
Creb1, Arid2, Septin7, Ell2, Heatr5b, Nploc4, Wdr18, Ptpn12, Asnsd1, Cdk12, Tpp2, Pear1, Gdi1, Asb7, Dnmt1, Dzank1, Nfat5, Pde11a, Abhd12, Rab6a, Atl1, Upb1, Itsn1, Ssr1, Rpusd2,
Cox5a, Svbp, Atp6v0b, 2810021J22Rik, Eef2, Ddr1, Tmem240, Mad1l1, Cdca8, Zfp677, Lrrk1, Supt16, Gatm, Hagh, Col18a1, Ska1, Nt5c3, Dram1, Ten1, Ubl4a, Fam184a, Pank1, Siral2, Cox6b1, Sbk1,
Azin1, Slc25a44, Lif, Arl6, Ddx41, Kif5b, Hsdl1, Tom1, Gprasp1, Ermp1, Slc33a1, Prkar2a, Apba1, Pdk1, Chadl, Dctn4, Loxl3, Slc22a5, Zrsr2, Sertad2, Rab8a, Ovca2, Rras, Tmc6, Zfas1,
Pde4b, Spata3, Tmem109, Mief2, Ppil6, C2cd5, Hdhd2, Gabpb1, Sntb2, S100a6, Ppm1k, Med27, P4hb, Slc10a7, Card6, Zfp169, Lefty1, Gnb2, Tfpi, Amz2, Ggnbp1, Tomm6, Kdm2b, Abhd10, Vps16,
Gga3, Taf4, Ccne1, Rdh14, Pcdh1, Slc39a13, Ctc1, Dpy19l4, Vps4b, Ppm1b, Pals1, Tprkb, Cox4i1, Dpcd, Gca, Tnfrsf25, Kif1b, Man1c1, Psma2, Trmt44, Penk, Mapk9, Pnkd, Gga2, Tmem11,
Exoc3l, Nudc, Bbs12, Pkmyt1, Slc35a4, Pam16, Ankmy2, Ypel5, Srgap2, Utp25, Clpx, H2ac23, Pgd, Zfp771, Ankrd52, Ctla2a, Tmem14a, D3Ertd751e, Phrf1, Crtc1, Gpatch4, Bag4, Cdc14b, Snhg11, Harbi1,
Cmtm4, Snapc3, Ncln, Lbr, Gpatch11, Pdk2, Cars1, Rnf128, Rala, Slc25a33, Exosc9, Fam98c, Ciao1, Ramac, Trappc11, Ifrd1, Tmed5, Cbln3, Nek8, Raly, Ppp1r9a, Trappc3, Slc25a23, Mrs2, Immp2l,
Psmd4, Susd6, Tti2, Mrpl50, Hat1, Tma16, Vamp1, Fxyd4, Ptcd2, Mkln1, Esyt1, Wbp1l, Rtf2, Stard3nl, Arhgap45, Sdha, Ints6, Ubqln1, Coro1c, Lyst, Oxsm, Ncr1, Prdm9, Wdr5, Tmem165,
Pum3, Fam174a, Fus, Mfap3l, Clcf1, Tecr, H3-3a, Slc25a25, Ankzf1, Ppfia3, Mapre2, Mtrf1l, Numb, Stk40, Nvl, Mydgf, Tubgcp3, Ripk1, Zng1, Ypel3, C1galt1c1, Rgl1, Znrf2, Lsamp, Sirt3,
Alg10, Mccc1, Ntan1, Sap30l, Mrps25, Zdhhc17, Naa12, Nutf2, Pdp2, Eif4ebp2, Itgb2, Gm28044, Rpl26, Rpl34, Ppp1r9b, Nek11, Dennd3, Gata3, Cenpu, Lmnb2, Phf14, Pcgf6, Arhgap31, Zfp322a, Dnmt3a,
Rpia, Tex30, Slc1a6, Ano10, Jak1, Ccpg1, Zbtb40, Gpc2, Dnaaf1, Krtcap2, Nme4, Slc25a22, Arhgap23, G430095P16Rik, Ankrd50, Akirin2, Igsf8, Dnttip1, 4931422A03Rik, Aacs, Trim25, Carnmt1, Trappc9, Brf1, Mt1,
Fkbp4, Ssmem1, Rbl2, Rpa1, Ube2f, Manea, Ppp4c, Qtgal, Thap12, Cyp4f13, Brd8, Sinhcaf, Ubxn1, Il10rb, Galnt3, Eno2, Iqsec1, Brdt, F8, Yipf1, Orai3, Ahcyl1, Nmb, Nsmf, Prelid2,
Rnpepl1, Tsnaxip1, Orc3, Spop, Has2, Snupn, Idua, Ttc5, Spaca3, Fem1a, Ubp1, Ufl1, Tasor2, Iffo2, Mapk3, Sumo1, Avpi1, Golt1b, Ssbp4, Tars2, Lmf2, Taf1, Hcfc2, Dedd2, Zc3hav1,
Exoc7, Spryd7, Csf1, Vpreb1a, Atf1, Snrpb2, Tmem141, Psmc4, Parp4, D16Ertd472e, Ywhab, Gys1, 4930558K02Rik, Nedd1, Gch1, Urm1, Pih1d1, Ap1s2, H2-Q10, Slc35f5, Rfx1, Maf, Zfp248, Txlnb, Stat3,
Ddx1, Pold4, Nomo1, Eri2, Hic1, Mapre1, Amigo3, Astl, Mmut, Wdfy1, Nudt13, Nt5c, Ccdc71l, Gls2, Diaph2, Atpaf2, Septin11, Prrg2, Irf8, Pik3r1, Gemin5, Vezt, Myo1g, Mpzl1, Gpam,
Slc39a10, Tbpl1, Safb2, Parp6, Rap2a, Erfe, Nup155, Pias2, Cd82, Mphosph10, 4930519G04Rik, Atxn7l2, Rmi1, Specc1, Vps72, Pde6d, St13, Bptf, Urb2, Stx18, Slc17a9, Gpx4, Zfp174, Zc3h15, Sec23a,
Hsp90b1, Chchd1, Med21, Ska2, Poc5, Unc93b1, Zmiz2, Arc, Tmem256, Ibtk, Nars2, Cd2bp2, Rnase4, Hif1a, Hps5, Myl4, Smc4, Zap70, Fbxo31, Ydjc, Fam234a, Rfx5, Ints14, Tmem191, Cltc,
Slco4a1, Rhpn2, Irs2, Swt1, Caml, Egln1, Tpbg, Ift172, Mau2, Ppme1, Acyp1, Parn, Selenof, Pkd1, Gm21954, Mrpl37, Rabac1, Cnst, Rab11fip5, Zscan26, Ikbip, Ajuba, Rab43, Pdcd5, Xpc,
Hspd1, Zbtb34, Vdac1, Gramd2b, Tlcd3a, Prr13, Tmem169, Sh3tc1, Ldlrap1, Rps24, Anapc16, Madd, Tlk1, Agfg2, Zc4h2, Srsf5, Mpdu1, Zfp871, Noc3l, Gar1, Slc25a11, Bltp1, Pgap2, Srsf3, Golm2,
Mpv17l2, Zbed6, Qtrt1, Naa15, Snx25, Dnajc14, Zfat, Ighmbp2, Crbn, Tlk2, Rusc1, Cyc1, Ncaph, Ap3s2, Tmem116, Twnk, Gmeb1, Zbtb20, Mob4, Gna12, Foxa3, Lrrc47, Agpat3, Il2, Zfp758,
Actr5, Nicol1, Tnfaip8, Osgin2, Fam227a, Akap9, Cdk17, Kcnk13, Spz1, Noxo1, Zfp84, Sf3b2, Nudt19, H3c2, Spata24, Samd10, Ccnf, Ints3, Eif4a2, Atp6v0a2, Osbpl3, Ccdc28a, Rhebl1, Mrpl15, Tomm40l,
Ptprc, Ncoa4, Dnajc8, Hsph1, Zfp830, Plk4, Rufy1, Tor1aip2, Ak8, Zcchc24, Relb, Grk6, Vps54, Mocs1, Strn3, Slc33a2, Setd7, Gm9903, Ubfd1, Zfp568, Cacfd1, Atp9b, Ece1, Cherp, Carmil1,
Orc1, Zfp60, Tdrd7, Cd160, Blvrb, Hacl1, Ddit4, Psmg1, Trip12, Pter, Wdr44, Man2c1, Rgs12, Taco1, Napepld, Rabl3, Sart1, Myh10, Sema3f, Fam219a, Mrps14, Ppp1r16a, Exosc1, Ggact, Tnrc6c,
Celf1, Tram2, Poc1a, Srp9, Pkd1l2, Hcfc1, Zfp128, Taf6l, Polr3e, Fn3k, Ppwd1, Sfmbt1, Azi2, Rmp64, Malsu1, Gsdme, Spsb1, Pigh, Mios, Gfm2, Ctsw, Arv1, Esd, 1810024B03Rik, Adprm,
Mrpl44, Tspan2, Klhl24, Ercc1, Rpap1, Arhgap33, Exosc5, Slc39a3, Nbeal1, Glipr1, Snrpb, Ccdc192, Ap2m1, Ext1, Rxrb, Itgae, Zfp850, Wbp1, Myo7a, Nde1, Arpp19, Usp34, Cenpn, Fam120c, Lamb3,
Nat8f1, Cct3, Gpr15, Oasl2, Hif3a, Ufm1, Abcg3, Gipc1, Rbm45, Mix23, Ppm1f, Gm28041, Pknox1, Dnaja1, Coq2, Eed, Cimip3, Foxk2, Xpr1, Lmbr1l, Lmnb1, Srpra, Liat1, Eogt, Usp27x,
Rplp0, Tmem192, Zfp28, Nedd8, Zfp612, Prf1, Ddx31, Phf20, Abcc2, Crcp, Fnip1, Sgpp1, Tatdn3, Dbf4, Rnf213, Mtmr7, Cyp20a1, Pigt, Crebl2, Ybx2, Eya1, Ablim1, Stk11ip, Arg1, Cfap53,
Large2, Gm20661, G6pdx, Strip2, Rpl18, Runx3, Etfrf1, Pitpnb, Flywch1, Ythdc1, Sra1, Kcnn4, Tspan32, Hnrnpul2, Fdx2, Mrps5, Lsm2, Cstf2, Sclt1, Trappc8, Ube2t, Wdfy2, Atp2c1, Spmip7, Pnrc1,
Ankrd13a, Cdc25b, Gm20458, Agl, Snx3, Qars1, Cdc5l, Pole4, Zfp740, Rbm41, Rfxap, Slc5a6, Selenop, Wsb1, Nfkbie, Preb, Moap1, Dusp14, Galnt1, Eif1a, Hnrnpk, Klhl42, Cbx1, Rwdd2a, Ttyh3,
Terf2, Kmt2b, Mrpl32, Snrnp70, Cutc, Cdk7, Atxn2, Disp1, Elp6, Coro7, Xab2, Dennd1a, Tmem68, Pgap3, Tfam, Rlbp1, Clta, Slc25a42, Hacd2, Appl1, Otulinl, Vps26b, Xrra1, Faf2, Rab1a,
2410002F23Rik, Tysnd1, Tspyl4, Ninj1, Clec16a, Kmt2e, Cdk5rap3, Pxylp1, Adpgk, Copg1, Man1b1, Smarcd1, Fam72a, Gm10549, Spdya, Dclre1c, Crk, Daxx, Txndc17, Galnt18, Ddx42, Tsnax, Cd84, Atp7a, Atp6v1d,
Slc9a7, Cep126, Tbc1d32, H2ac13, Ttk, Naa38, Kctd15, Tbck, Tmem138, Gfpt1, Mapk1ip1l, Slc1a2, Fgr, Dffb, Aak1, Stt3a, Gzmd, Ndufaf1, Rapgef6, Usp19, Traip, Bnip1, Xpnpep3, Nup58, Zyx,
Bag1, Cog2, Rbsn, Pcdh7, Pde3b, Tbc1d22b, Btbd2, Hars1, Timm50, Farp2, 4833439L19Rik, Gja4, Rgs11, Clec2l, Tgfbrap1, Adcy9, Slc6a6, Inpp4b, Pi4k2b, Rtf1, Ubash3a, Atf4, Pygo2, Txnl1, Yipf6,
Slx4ip, Ccdc17, Smarca4, Cers4, Agfg1, Fcgr3, Smyd4, Atxn7l1, Ivd, Efcab8, Gltp, Cfap119, Rasgrp4, Tube1, Mettl13, Fhdc1, Gpr137c, Lrr1, Stx8, Ndufs2, Hes1, Fdps, Vps18, Glb1, Utp11,
Zxdc, Vps25, Yif1b, Chst12, Plcxd2, Slc35e2, Dhx37, Myrf, Pdgfa, Nadk2, Dmxl2, Xlr4a, Pik3cb, Cse1l, Efcab7, Pex13, Mcrip2, Camk1d, Rpl23, Ubxn10, Ranbp1, Satb1, Ubtd2, Prkar1a, Ptges,
Dusp11, Acot7, Nphp3, Hmg20b, Ap2a1, Slc48a1, Crlf2, Scnn1g, Zfp36, Rsrc1, Pak2, Ccdc62, Eif3k, Rab4b, Suds3, Sc5d, Esco2, Gbp5, Rnft2, Tmem9b, Pms1, Shc1, Zfp623, Tmem220, Gbe1,
Zfp658, Lacc1, Usp36, Ikzf4, Saxo6, Tmem177, Tnfrsf11a, Clcn3, Pdzd7, Zbtb22, Arpc1b, Adamts10, Tgfb3, Hirip3, Gk5, Raf1, Stk32c, Rnf113a2, Cpsf3, Dcaf1, Nup188, Ap3s1, Mtln, Qng1, Zfp768,
Nup107, Asah1, Ypel4, Uba5, Smc1a, Akap8, Mmp28, Retsat, Nmd3, Hmgxb4, Vps37c, Emp1, Fam221b, Myef2, Map2k5, Mblac2, Evi2b, Wdr43, Lcmt1, Utp14b, Nkap, Ppp2ca, Phactr4, Fbll1, Cnpy4,
Nfia, Plekha4, Uimc1, Ranbp3, Orc6, Ttc39c, Gne, Rad1, Pdcd6, Spink2, Mlec, Vta1, Dhrs3, Dgat1, Vmn1r4, Ghitm, Mphosph8, Yy1, Phxr2, Irf2bpl, Vgll4, Dop1b, Mgat2, Nsmce2, Sh3yl1,
Map4, H1f8, Sap30bp, Osbpl11, Itpkb, Kdm5b, Ppdpf, Dgkz, Dnaaf4, Hoxc9, Gemin4, Rad21, Fbxw8, Ptpn18, Aebp2, Ipo7, Bach1, Drc2, Ly75, Gin1, Arf4, Pds5b, Ermn, Atp2b4, Klhl18,
Cdk2, Zfp184, Stambp, Ndrg3, Sod1, Pinx1, Wbp2, Ndrg2, Wiz, Prpf4b, Cage1, Osbpl8, Slc25a40, Psap, Atg13, Sec63, Appl2, Rpgr, Rnf227, Lpcat3, Pcmtd2, Rmdn3, Parp3, Tedc2, Wdr54,
Mnd1, Zfp748, Ciao2a, Scaf1, Cerk, Zfp975, Med29, Trip10, Prrt1, Ddx17, Dclk2, Ssh3, Proser1, Mzf1, Papss1, Fxyd5, Dmac2, Inava, Nkd2, Atad2b, Rpn1, Rspry1, Dguok, Crebrf, Zkscan6,
Pcsk4, Map3k4, Sh3glb1, Zfp119a, Hs3st3b1, Atad5, Pik3c2a, Sin3a, Ttc4, Grap, Akt1s1, Ints10, Akain1, Sowahc, Hip1r, Zmat1, Bcar3, Dcps, Pdpr, Map3k2, Fam120b, Id2, Hykk, Gbp9, Bax,
Slu7, Cd3e, Nsd2, Chac1, Mrps18b, Mapk7, Dhx38, Slc25a16, Dclre1b, Ostf1, Haus1, Cnot3, Samd9l, Cspp1, 3110001I22Rik, Rnaseh1, H2bc9, Rabgap1l, Zbtb6, Agpat2, Naxd, Tubb5, Ankrd28, Zfand1, Bms1,
Kbtbd6, Jakmip1, Slbp, Rab37, Clnk, Vps13c, Cdkl3, Kidins220, Csgalnact2, Kdm4d, Lztfl1, Fzd7, Mrpl52, Eif3a, Tmcc1, Pip4k2a, Tatdn2, Samd3, Tmem258, Cfap77, Pafah1b1, Maip1, Timm23, Ube3c, Fahd1,
Zc3h18, Tbc1d10a, Stc2, Hpn, Pkn3, Ccl3, Tnip1, Ppp2r5d, Pheta1, Ube2h, Scg5, Rpl22, Purb, Ppp4r3b, Gatb, Tia1, Ptp4a1, Mapkapk3, Trp53bp2, Eif2a, Mypop, Kansl1, Pmpcb, Ccdc148, Sgsm3,
Slc37a1, 4933430I17Rik, Dhx35, Nmrk1, Phf5a, Med16, Cxadr, Zfp346, Haus5, Chaf1a, Myo1f, Alkbh6, Rnf14, Cep41, Cass4, Otub2, Exoc6, Orai2, S100a11, Armc8, B4gat1, Anp32e, Abhd4, Rfc5, Il7,
Rabep1, Hpcal1, Shq1, Ptprn2, Hikeshi, Shisa5, Arhgap30, Faxc, Farsa, Slc9a8, Nup54, Ewsr1, Ppp2r1b, Klhl11, Plekha5, Sf3b4, Wrap53, Eef1akmt3, Scamp2, Mapkap1, Nbea, Ecsit, Pdss2, Fbxo38, Med15,
Sgms1, Zfp729b, Rnf146, Polr3g, Abcb8, Calm2, Styxl1, Sars1, Ywhah, Senp5, Mtfr1l, Egf, Afg2a, Ints11, Tmem218, Cst7, Mea1, Zfp35, Rims3, Rpl27a, Tmem79, Slc25a29, Hnrnpr, Clec12a, Mnt,
Nol7, Msn, Cntln, Zfp91, Dtwd2, Dlst, Sla, Rabgap1, Cep83, Commd7, Noa1, Cfap45, Creld1, Defb30, Larp4, Cox7a1, Lcp2, Gpsm1, Bud23, Uspl1, Frg1, Zfp93, Lrrc56, Rab12, Exoc6b,
Traf4, Rngtt, N4bp3, Rnf220, Acadm, Lamtor1, Prxl2a, Mrpl46, Stx5a, Zc3h3, Dhodh, Kif20a, Naf1, Socs6, Degs1, Hdlbp, Ksr1, Gtf2a2, Ctxn2, Rcn2, Slk, Tmem184c, Med17, Pign, Tesk1,
Mta2, Arhgef2, Dnaaf10, Plscr1, Skp2, Ceacam2, Tmem186, Pirb, Zfp277, Ankrd44, Vps26a, Bcs1l, Chfr, Nfkbiz, Adat1, Son, Arid1a, Ube2q2, Gsk3a, Usp4, Grb2, Mdm2, Rgs9, Traf5, Gemin7,
Ctps1, Pcif1, Mtg2, Arl4c, Slc22a15, Mia2, Fignl1, Trp53inp1, Pebp1, Polr1has, Als2, Gpn2, Tbcel, Dctn3, Xrcc5, Ptpn7, Mettl14, Smad3, Gm7008, Josd1, Srrm3, Zswim2, Rnaseh2b, Setx, Foxo4,
Ddost, Tmem45a, Mybl2, Exoc5, Gm10797, Cc2d1b, Uqcr11, Inpp5k, Cldnd1, Synrg, Ywhaz, Zfp157, Ctsh, U2af1, Fen1, Ncbp2as2, Furin, Ylpm1, L3mbtl3, Gpr108, Ncbp2, Ebpl, Tcaim, Vps9d1, Rabgef1,
Ino80b, Ctla4, Prkx, Commd2, Ddah2, Acat1, Alkbh3, Slc37a3, Syp, Dnah7c, Cptp, Zfp516, Cttn, Spns3, Mrpl47, Arhgef17, Cdc40, Rnf19a, Sec24a, Cma1, Or2at4, Rbm10, Ntpcr, Mfsd6, Raph1,
Mtmr1, Fbxl6, Armh3, F2rl2, Senp3, Alyref, Nek9, Taf4b, Nudt2, Gpatch2l, Ero1b, Prkcsh, Trpm1, Trpc1, Nlrp3, Trpc4ap, Zfp85, Sp4, Nckipsd, Ano8, Psmg2, Gyg1, Ints9, Oit3, Txnrd1,
Mctp1, Tmem59, Or12j3, Ggcx, Rnasel, Uvssa, Icos, Zfp87, Cox7c, St6galnac6, Mafk, Iqck, Pnpla2, Ehmt2, Unc119, Kiz, Romo1, Plekhf1, Nbas, Pcgf5, Pigb, Ahi1, Bag3, Clip1, Rnf169,
Slc2a3, Rpl13, Nagk, Trappc6b, Mrpl22, Zfp524, Mcoln2, Hmces, Kif11, Pcyox1, Pkig, Pfdn2, Mlycd, Ubac2, Ubb, Cnot9, Rnps1, Arl8a, Itih5, Trim68, Man1a, Fndc3a, Hemk2, Slc6a5, 2310022A10Rik,
Epo, Dmtf1, Zfp189, Tfdp1, Cisd1, Eif2ak4, Ctnnbip1, Stam2, Haspin, Tusc3, Anapc11, Traf7, Socs2, Cat, 6430548M08Rik, Cpne2, Wwp2, Shoc2, Fbxw2, Cmya5, Piezo1, Gtf3c4, Smad5, C1ra, Ctnnbl1,
Mbtd1, Pex11a, Hk2, Slc12a5, Pwp2, Fkbp15, Otud5, Rpgrip1l, Dffa, Ogg1, Sacm1l, Tdrp, Icam1, Rab30, Pot1a, Acad12, Zmynd19, Cgas, Wdr13, Stx11, Afp, Slc3a2, Brap, Cobll1, Eef1a1,
Fbxl4, Alkbh2, Pkp3, Rabepk, Pdp1, Entpd5, Mphosph9, Atosa, Pex11b, Gata3un, Mkx, Suv39h2, Utp15, Tut4, Adar, Gpr180, Ddx27, Acer2, Mpnd, Rab36, Fam227b, Zfhx2, Cdk11b, Tprg1l, Aktip,
Sppl2b, Rnf32, Cyp4f16, Nudt17, Trappc5, Alg9, Sf3b6, Ndufaf3, Erlec1, Prdm10, Mylk3, Isca2, Derl3, Taf10, Ccdc171, Zfp607b, Syk, Tdrd3, Smc5, Cacna1g, Zfyve9, Pxn, Zpbp2, Ap5z1, Hnrnph1,
Tbl1xr1, Map1lc3a, Nfatc2ip, Tmem214, Lrp6, Riok3, Lman2l, Eef1akmt2, Whamm, Nbeal2, Hnrnpab, Zfp407, Cd2ap, Rab29, Mrpl2, Cwc25, Zfp512, Usp40, D930048N14Rik, Maf1, Dennd2d, Coxfa4, H2-Q7, Zfp846, Mblac1,
Zfp738, Cdca5, Ddx54, Cenpx, Klhl7, Tubgcp4, Katnbl1, Scly, Rasal1, Fez2, Mvb12b, Rprd1b, Bspry, Pcf11, Arhgap27, Mvk, Eme1, Camk2d, Spryd4, Rsbn1, Gtf2e1, Tpd52, Zpr1, Rps5, Tnfrsf22,
Macf1, Eef1akmt1, Tmem208, Mbd4, Usp38, Tmem209, Hint1, Patl1, Zdhhc4, Gzma, Mrps33, Rffl, Metap1, C2, Smndc1, Thoc2, Enoph1, Sipa1l3, Acox3, Plekhg2, Lrrc45, Tgds, Efnb1, Armh1, Zfp959,
Ngly1, Gins4, Thoc6, Fbf1, Ca8, Tbl2, Ufsp2, Hnrnpdl, Zfp41, Ppp1r15a, Atg9a, Ccdc88a, Cct6b, Fmr1, Ppp1r15b, Cmc2, Kcne3, Zfp703, Slc1a5, Neil3, Primpol, Srm, Tradd, Cpt2, Eif4h,
Zswim3, L1cam, Hypk, Uggt2, Atp8a1, Jdp2, Mtnap1, Hrh1, Rps16, Stxbp3, Creg2, Zkscan4, Bod1l, Adprh, Nck1, Phf3, Slc66a3, Vsir, Slc2a8, Tmf1, Borcs5, Fnbp1, Zbtb7b, Atf7ip, Tkt,
Ints4, Ppargc1b, Srp14, Wdr45, Tmem132c, Nup214, Nemf, Rab3d, Nckap1, Pdcd10, Cebpzos, Cnpy3, Rtn2, Ppp1r10, Anxa6, Wdfy4, Ap3m1, Clns1a, Ilk, Ormdl2, Hps3, Wdpcp, Snx17, Serpine1, Lef1,
Mob3c, Hsp90ab1, Ndufa2, Chtf18, Fra10ac1, Tmsb10, Rrp1, Il1rap, Hspa4, Zbtb17, Dnajc7, Zfp868, Btf3l4, Serpinb9, Tef, Rpl37a, Sfpq, Auh, Daglb, Zbed4, Ppp3cc, Fpgs, Mapkapk5, Cited2, Cpsf6,
Trip11, Crot, Iqgap3, Pdf, Trim17, Desi2, Atp5me, Tomm70a, Fam178b, Wnk1, H2ac12, Mier3, Hars2, Snx15, Lias, Dnajb9, Itm2b, Idh1, Arih2, Gapvd1, Dmac2l, Psip1, Exd1, Kbtbd11, Cd247,
Uck1, Pam, Slc4a2, Dennd5a, Nsmce1, Alkbh4, Tut1, Armc7, Ssbp2, Cdc42bpb, Zfp235, Zfp729a, Mideas, Slc25a12, Ccdc83, Syne2, Katnip, Zdhhc16, Syvn1, Atf5, Rad23a, Sugp2, Trub2, Marchf3, Vapa,
Dmwd, Cdk19, Cfap61, H2ac7, Rpl5, Cdc50a, Sass6, Taf1c, Rad54b, Cryzl1, Fuca2, Traf2, Ttf2, Arl4a, Mfn1, Cdip1, B4galt7, Atp1a1, Cpne3, Glcci1, Gbp4, Pierce2, Insig2, Denr, Tchp,
Sike1, Kat6a, Slc25a39, Phlda1, Ptpra, Fam234b, Caap1, Drd1, Rbbp4, Cuta, Aptx, Ddx11, Stra6, Phf21b, Syap1, Kif24, Pcna, Spa17, Mterf4, Tmem120b, Ube2g1, Cdca4, Zfp984, Rps6ka1, Nsun6,
Ggps1, Ndufa13, Nol8, Cluh, Syncrip, Vma12, Rdm1, Trbv1, Unc13a, Klhl25, Sdf2l1, Barhl1, Mrps26, Rsl1d1, Swap70, Tbc1d16, Slc38a7, Ss18, Parp11, Camk2g, Gap43, Fbxl20, Tars1, Tanc1, Xlr4c,
Hrh4, Zfp219, Tmem160, Herpud2, Brd4, Tle1, Pald1, Rnf182, Agrn, Dcaf5, Dusp12, St7, Hace1, Tmem82, Hacl2, Phip, Zfp113, Retreg3, Tmem53, Evi5, Serpini1, Cct5, Kcnip3, Styk1, Bbof1,
Tapbp, Ruvbl2, Trpm8, Foxf1, Dtl, Calcoco1, Moxd2, Arap2, Rpl29, Aldh2, Calm1, Dpp8, Ing5, Poldip2, Helq, Ccdc88c, Pold2, Sdad1, Osbp, Pole2, Osm, Pagr1b, Klrb1a, Inhca, Pard6a,
Mthfsd, Mfap1a, Zfp422, Bltp3b, Ubl3, Unc45a, Chek2, Tfrc, Fam8a1, Susd3, Prmt7, Acadvl, Tafa3, Gon7, Suco, Lrig1, Btbd19, Pgls, Hsdl2, Lasp1, Acadsb, Dpp7, Fbxw17, Fam117a, Tmem253,
Itgal, Cd7, Engase, Timm44, Uba1, Lemd2, Tmem127, Cpsf1, Sack1h, Ddx10, Polr1h, Tsc22d2, Tdp1, Sft2d1, Rhobtb2, Rbm27, Plekhh1, Rnaset2b, Avil, Ube3b, Klc3, Glyr1, Tmem19, Spty2d1, Hdhd3,
Top3b, Plek, Rnf31, Pfkfb4, Cd300lf, Wdr5b, Tcf4, Ccdc71, Rab11a, Sgf29, Ppil4, Api5, Klf5, Ptpn22, Zfp661, Mboat7, Otop2, Rps3, Mettl6, Tomm40, Kremen1, Prkci, P2ry10, Extl1, Rrn3,
Ccny, Bbs10, Mob1a, Ankrd35, Paip2, Lat2, Zbtb5, Nfkbia, Gm19345, R3hcc1, Tusc1, Rpl7, Sbno1, P2rx3, Dpagt1, Pnpla7, Tnik, Lag3, Sugct, Ide, Polr2l, Asap2, Dhx36, Rnf103, Tk2,
Ranbp10, Iffo1, Pex6, Phospho1, Cnot8, Ep300, Ptpre, Trp53bp1, Rpl31, Spg11, Il1rl2, Ldha, Edc4, Pold3, Wwp1, Pde4d, Spsb2, Comt, Nom1, Edrf1, Zfand4, Limk1, Dvl1, Dnajc5, Tsr2,
Pxmp2, Ikbkg, Snx18, Psmb2, Mcl1, Pafah2, Nfx1, Tor3a, Slfn8, Vps29, Sox17, Zfp9, Capns1, Abcc5, Cox7a2, Rab5a, Cpsf7, Tmem201, Rpusd1, Smc6, Pitpnm3, Pkib, Lancl1, Laptm5, Cxxc1,
Fnta, Rpl12, Ccdc30, Crb3, Slc19a2, Atox1, Herc2, Itpkc, Grk2, Tm2d2, Ap4e1, Vim, Dnajb1, Mtpap, Ercc6l2, Prodh2, Srgn, Cdkl2, Hspa9, Atxn7l3, Scn7a, Ythdf1, Eloa, Cdk2ap1, Mrps12,
Slc36a2, Aamdc, Dohh, Acat2, Pno1, Whr1, Hsbp1, Phldb1, Sdf4, Chd7, Cbfa2t2, Zdhhc12, Spidr, Milr1, Hnrnpul1, Zbtb48, Dcaf17, Focad, Hspe1, Cotl1, Tesk2, Rab25, Ago1, Gimap7, Myorg,
Commd1b, Fam90a1b, Zbtb8os, Spryd3, Nrbp1, Glo1, Senp2, Usp1, Cebpz, Ube2z, Kmt5a, Ankrd16, Eprs1, Gm5475, Ttc14, Ube2e2, Atr, Zfp62, Gdi2, Sh2d4b, Echdc1, Kdm1a, Polr3b, Dennd1b, Cenpc1,
Chchd6, Ush1g, Tmem42, Zw10, Ubap2, Mrpl58, Tex14, Mocs2, Zbtb11, Wdr62, Tspyl2, Cenpo, Rfc3, Gpc1, Atad2, Pgp, Cenatac, Rex1bd, Relt, Sptlc2, Coq9, Rif1, Bckdk, Nbr1, Gzme
